Transcription factor: ZNF560 (zinc finger protein 560)
Species: Homo sapiens
Database: ChEA3, ARCHS4 co-expression library
Content: the 300 genes whose expression follows the factor's most closely across public RNA-seq samples

Co-expressed genes (300):
BNIP3P17, OR6E1P, ZNF676, USP9YP10, NXF2, RFPL3, TRIM71, KHDC3L, DPPA3, ZFP42, SLC7A3, ZNF208, OR9K1P, CEND1P1, INPP5F, RBM46, PRR14L, PRDM14, ELOVL6, DLGAP5, FZD7, FGD6, SLC16A1, ABHD12B, MSH2,
WDHD1, HHLA1, DPPA3P2, ZNF781, NLRP9, JARID2, APELA, VRTN, C13orf42, HESX1, LIN28A, IGF2BP3, OOEP, DPPA5, RBPMS2, DNMT3B, OVCH1, HELLS, PIGPP4, NLRP2, SEMA6A, USP44, TMEM183AP1, AASS, TERF1,
FOXR1, SRSF6, ASCL4, MTA3, SMC3, TENT5B, ADNP, SEPHS1, GDF9, RPL39L, PHC1, CDK7, ZNF93, MAD2L1, FDFT1, ZNF728, ZNF695, CHEK1, CYP2S1, DAZL, MSH6, L1TD1, SALL4, MORF4L1, SINHCAF,
LRRK1, DPPA2, CSE1L, NANOG, ERCC6L, EIF1AX, CDCA2, SGPL1, ZNF732, ZNF826P, AURKA, PRPF40A, CNMD, ACTL8, UGP2, NLRP13, POU5F1, OOSP2, BUB1B, TAFA4, SOX15, CCNB1, XRCC5, CECR2, ESRP1,
JADE1, NDUFS5, PAICS, RAD54B, H1-1, ZP4, ZNF571, PCNA, DPPA4, SNAPC5P1, NLRP4, ATP11C, NUP93, TET1, CCDC138, OTX2, ZSCAN10, MTF2, PTTG1, IWS1, MIS18A, WEE2, SNX5, ANKRD18CP, ZNF840P,
GNA14, TUBBP5, EIF2S3, RPS27, EBLN1, PDHA1, LARP7, GEMIN5, BOD1, MCC, HDGFL1, ACCSL, CBX5, ADAD1, SARNP, CFAP58, FKBP6, SPATA22, TUBB8P7, ZNF37CP, CCKBR, ADAMTS19, RMND1, ZNRD2, SLC2A3,
REC114, NEK2, KPNA7, SPDL1, CRIPTO, DUXA, KIF20B, BTG4, TOPAZ1, ORC1, DSCC1, POLR3G, BUB1, ZNF649, TUBB8B, TRIM60, NLGN4X, PRDX1, TUBB7P, DNA2, VN1R87P, BNIP3P22, STOX2, UBE2G1, SSU72L3,
DENND2C, TRIM77, USO1, SSB, PRAMEF4, EIF4A3P1, TTK, AK4, BRCA2, IGF2BP1, ZNF280C, KNOP1, ZP2, BEND4, WWC2, ABCC6P1, CEBPZ, TULP3, ENAH, PODXL, G2E3, TCF7L1, NASP, ZNF735, SOX4,
AGO1, GULP1, ZNF281, VASH2, KRT8P29, MAGEB16, CCNB2, SKA3, NLRP7, CLPSL2, NPM1, DDIAS, PAICSP7, FIGLA, CKS1B, OTUD7B, HSF2BP, CCNYL1, FAM222B, ADGRA3, GPHA2, ZSCAN5B, HPF1, FZD5, DLG3,
C1GALT1P1, DTL, RPL7L1P5, GPC4, GPR176, KHDC1P1, ZNF729, RRAS2, CKS2, BRDT, PRAMEF19, CCNB1IP1, OR8G5, TRIM6, SIGLEC28P, HMMR, CENPU, LRRC40, ZNF723, CLDN6, PRDX2P2, BCL2L10, RAN, NAE1, HMGB3,
TPRXL, IDH1, USP9X, CBX2, ADH5, LDHB, RPS23P5, KHDC1L, TRIM77BP, NAA11, GPBP1, ZNF90, CCDC172, SSX4, SSX4B, TBL1XR1, PDCL3, GINS2, UBE2C, NFIA, IPO5, DUXB, BBS9, GINS1, BTF3L4,
GLDC, ZNF98, PPP1R12A, IGHEP1, PRAMEF15, CEP70, FOXO1B, CEP78, NCAPH, ROR1, RPS4Y1, SET, ZNF534, ESF1, ZNF589, CTSV, PRAMEF11, TBPL1, CDK1, SCML2, ZNF876P, LUZP4, MAJIN, ZIC5, ATAD5
